Organism: Rattus norvegicus
Source: miEAA, GO Annotations indirect mature

microRNAs (4):
- rno-miR-1-3p
- rno-miR-128-3p
- rno-miR-146a-5p
- rno-miR-31a-5p

microRNA set: positive regulation of insulin secretion (GO:0032024)
